# Hypophosphatemia

Organism: Homo sapiens
Source: Human Phenotype Ontology gene annotations

The concentration of phosphate ion in the blood circulation is below the lower limit of normal.

Genes with this phenotype in their diseases (41):
- FBXO22 (F-box protein 22): Tayoun-Maawali syndrome (OMIM:621184, 1/16)
- VDR (vitamin D receptor): Hypocalcemic vitamin D-resistant rickets (ORPHA:93160, very frequent); vitamin D-dependent rickets, type 2A (OMIM:277440)
- GNAS (GNAS complex locus): McCune-Albright syndrome (ORPHA:562, very rare)
- COL4A3 (collagen type IV alpha 3 chain): autosomal dominant Alport syndrome (OMIM:104200)
- FGF23 (fibroblast growth factor 23): Autosomal dominant hypophosphatemic rickets (ORPHA:89937, very frequent); autosomal dominant hypophosphatemic rickets (OMIM:193100)
- HNF4A (hepatocyte nuclear factor 4 alpha): Fanconi renotubular syndrome 4 with maturity-onset diabetes of the young (OMIM:616026, 1/1)
- CYP2R1 (cytochrome P450 family 2 subfamily R member 1): Hypocalcemic vitamin D-dependent rickets (ORPHA:289157, very frequent); vitamin D hydroxylation-deficient rickets, type 1B (OMIM:600081, 1/1)
- INPPL1 (inositol polyphosphate phosphatase like 1): opsismodysplasia (OMIM:258480, 5/6)
- CASR (calcium sensing receptor): neonatal severe primary hyperparathyroidism (OMIM:239200)
- FAM20C (FAM20C golgi associated secretory pathway kinase): lethal osteosclerotic bone dysplasia (OMIM:259775)
- NHERF1 (NHERF family PDZ scaffold protein 1): hypophosphatemic nephrolithiasis/osteoporosis 2 (OMIM:612287)
- GCM2 (GCM transcription factor 2): Familial isolated hyperparathyroidism (ORPHA:99879, very frequent)
- PTH1R (parathyroid hormone 1 receptor): Metaphyseal chondrodysplasia, Jansen type (ORPHA:33067, frequent); metaphyseal chondrodysplasia, Jansen type (OMIM:156400)
- SLC34A3 (solute carrier family 34 member 3): hereditary hypophosphatemic rickets with hypercalciuria (OMIM:241530, 7/7); Hereditary hypophosphatemic rickets with hypercalciuria (ORPHA:157215, very frequent)
- POLRMT (RNA polymerase mitochondrial): combined oxidative phosphorylation deficiency 55 (OMIM:619743, 1/8)
- CLCN5 (Cl-/H+ antiporter 5): X-linked recessive hypophosphatemic rickets (OMIM:300554); low molecular weight proteinuria with hypercalciuric nephrocalcinosis (OMIM:308990); Dent disease type 1 (OMIM:300009)
- SLC2A2 (solute carrier family 2 member 2): glycogen storage disease due to GLUT2 deficiency (OMIM:227810); Fanconi-Bickel syndrome (ORPHA:2088, very frequent)
- PHEX (phosphate regulating endopeptidase X-linked): X-linked hypophosphatemia (ORPHA:89936, very frequent); X-linked dominant hypophosphatemic rickets (OMIM:307800, 2/2)
- GATM (glycine amidinotransferase): Fanconi renotubular syndrome 1 (OMIM:134600, 1/2); Primary Fanconi renotubular syndrome (ORPHA:3337, frequent)
- CDC73 (cell division cycle 73): Parathyroid carcinoma (ORPHA:143, very frequent); Hyperparathyroidism-jaw tumor syndrome (ORPHA:99880, very frequent); Familial isolated hyperparathyroidism (ORPHA:99879, very frequent)
- OCRL (OCRL inositol polyphosphate-5-phosphatase): Dent disease type 2 (OMIM:300555, 3/5); Oculocerebrorenal syndrome of Lowe (ORPHA:534, occasional)
- NDUFAF6 (NADH:ubiquinone oxidoreductase complex assembly factor 6): Fanconi renotubular syndrome 5 (OMIM:618913); Primary Fanconi renotubular syndrome (ORPHA:3337, frequent)
- GABRA3 (gamma-aminobutyric acid type A receptor subunit alpha3): Thyrotoxic periodic paralysis (ORPHA:79102, very frequent)
- EHHADH (enoyl-CoA hydratase and 3-hydroxyacyl CoA dehydrogenase): Primary Fanconi renotubular syndrome (ORPHA:3337, frequent)
- CYP27B1 (cytochrome P450 family 27 subfamily B member 1): Hypocalcemic vitamin D-dependent rickets (ORPHA:289157, very frequent); vitamin D-dependent rickets, type 1A (OMIM:264700, 11/11)
- OSTM1 (osteoclastogenesis associated transmembrane protein 1): Autosomal recessive malignant osteopetrosis (ORPHA:667, occasional)
- TCIRG1 (T cell immune regulator 1, ATPase H+ transporting V0 subunit a3): Autosomal recessive malignant osteopetrosis (ORPHA:667, occasional)
- DMP1 (dentin matrix acidic phosphoprotein 1): hypophosphatemic rickets, autosomal recessive, 1 (OMIM:241520)
- MEN1 (menin 1): Familial isolated hyperparathyroidism (ORPHA:99879, very frequent)
- CLCN7 (Cl-/H+ antiporter 7): Autosomal recessive malignant osteopetrosis (ORPHA:667, occasional)
- SLC34A1 (solute carrier family 34 member 1): hypercalcemia, infantile, 2 (OMIM:616963); hypophosphatemic nephrolithiasis/osteoporosis 1 (OMIM:612286); Fanconi renotubular syndrome 2 (OMIM:613388, 2/2); 2 more
- KCNJ18 (potassium inwardly rectifying channel subfamily J member 18): Thyrotoxic periodic paralysis (ORPHA:79102, very frequent)
- SNX10 (sorting nexin 10): Autosomal recessive malignant osteopetrosis (ORPHA:667, occasional)
- ANKH (ANKH inorganic pyrophosphate transport regulator): craniometaphyseal dysplasia, autosomal dominant (OMIM:123000, 1/2)
- AP2S1 (adaptor related protein complex 2 subunit sigma 1): familial hypocalciuric hypercalcemia 3 (OMIM:600740)
- CYP3A4 (cytochrome P450 family 3 subfamily A member 4): vitamin D-dependent rickets, type 3 (OMIM:619073)
- HMGCS2 (3-hydroxy-3-methylglutaryl-CoA synthase 2): 3-hydroxy-3-methylglutaryl-CoA synthase deficiency (OMIM:605911, 3/3)
- TNFSF11 (TNF superfamily member 11): Autosomal recessive malignant osteopetrosis (ORPHA:667, occasional)
- CTNS (cystinosin, lysosomal cystine transporter): nephropathic cystinosis (OMIM:219800, 1/1); Infantile nephropathic cystinosis (ORPHA:411629, very frequent); Juvenile nephropathic cystinosis (ORPHA:411634, occasional)
- ALDOB (aldolase, fructose-bisphosphate B): hereditary fructose intolerance (OMIM:229600); Hereditary fructose intolerance (ORPHA:469, occasional)
- CACNA1S (calcium voltage-gated channel subunit alpha1 S): Thyrotoxic periodic paralysis (ORPHA:79102, very frequent)

Further genes annotated to more specific terms (1):
- ENPP1 (ectonucleotide pyrophosphatase/phosphodiesterase 1)

Identifier: HP:0002148
Synonyms: Decreased phosphate ion concentration; Decreased phosphate ion level; Decreased phosphate ion level in blood; Hypophosphataemia; Low blood phosphate level; Reduced phosphate ion concentration
Parent terms: is a Abnormal circulating phosphate ion concentration
Child terms with annotated genes: Renal hypophosphatemia (2)
